pattern recognition receptor signaling pathway
Danio rerio, Gene Ontology annotations

The series of molecular signals initiated by a ligand binding to a pattern recognition receptor (PRR), and ending with the regulation of a downstream cellular process, e.g. transcription. PRRs bind pathogen-associated molecular pattern (PAMPs), structures conserved among microbial species, or damage-associated molecular pattern (DAMPs), endogenous molecules released from damaged cells.

Identifier: GO:0002221
Synonyms: pathogen receptor signaling pathway; pathogen receptor signalling pathway; PRR signaling pathway
Parent terms: is a innate immune response-activating signaling pathway
Child terms with annotated genes: toll-like receptor signaling pathway (12); cell surface pattern recognition receptor signaling pathway (6); cytoplasmic pattern recognition receptor signaling pathway (3)
Aspect: biological process
Evidence codes: IBA biological aspect of ancestor; IDA direct assay; NAS non-traceable author statement

Genes annotated directly (8):
- caspa (caspase a): involved in, NAS PMID:30150286
- caspb (caspase b): involved in, NAS PMID:30150286
- lacc1 (laccase domain multifunctional purine nucleosidase 1): involved in, IBA
- nlrp1 (NLR family pyrin domain containing 1): involved in, NAS PMID:30150286
- nod1 (nucleotide-binding oligomerization domain containing 1): involved in, IBA
- pycard (PYD and CARD domain containing): involved in, NAS PMID:30150286
- tlr21 (toll-like receptor 21): acts upstream of or within, IDA PMID:22729906
- tlr22 (toll-like receptor 22): acts upstream of or within, IDA PMID:22729906

Complexes and other annotated entities (2):
- NLRP1 inflammasome, variant 1: involved in, NAS PMID:30150286
- NLRP1 inflammasome, variant 2: involved in, NAS PMID:30150286

Further genes annotated to more specific terms (16):
chadla ecsit mavs myd88 nlrp3 sting1 tirap tlr2 tlr20.2 tlr20f tlr4al tlr4ba tlr4bb tlr5a tlr8b tlr9
